Prostatic Hyperplasia
Homo sapiens, Harmonizome dataset CTD Gene-Disease Associations

Link: http://ctdbase.org/detail.go?type=disease&acc=MESH:D011470
Set type: disease
Association: gene-disease associations by manual literature curation
Measurement: association by literature curation

Genes (141):
- KLK3 (kallikrein related peptidase 3)
- FGF7 (fibroblast growth factor 7)
- SRD5A2 (steroid 5 alpha-reductase 2)
- PRL (prolactin)
- ADRA1D (adrenoceptor alpha 1D)
- ADRA1A (adrenoceptor alpha 1A)
- ADRA1B (adrenoceptor alpha 1B)
- ACTA1 (actin alpha 1, skeletal muscle)
- KDELR3 (KDEL endoplasmic reticulum protein retention receptor 3)
- PLEKHB2 (pleckstrin homology domain containing B2)
- SLC8A1 (solute carrier family 8 member A1)
- LHB (luteinizing hormone subunit beta)
- IGF1 (insulin like growth factor 1)
- AR (androgen receptor)
- PKP4 (plakophilin 4)
- ASRGL1 (asparaginase and isoaspartyl peptidase 1)
- CCL5 (C-C motif chemokine ligand 5)
- RAI14 (retinoic acid induced 14)
- SRD5A1 (steroid 5 alpha-reductase 1)
- TGFB3 (transforming growth factor beta 3)
- CNIH2 (cornichon family AMPA receptor auxiliary protein 2)
- EFL1 (elongation factor like GTPase 1)
- BCL2 (BCL2 apoptosis regulator)
- ACADM (acyl-CoA dehydrogenase medium chain)
- ARPC1B (actin related protein 2/3 complex subunit 1B)
- HSD17B12 (hydroxysteroid 17-beta dehydrogenase 12)
- PCNA (proliferating cell nuclear antigen)
- PRPF38A (pre-mRNA processing factor 38A)
- RTN4R (reticulon 4 receptor)
- UGGT1 (UDP-glucose glycoprotein glucosyltransferase 1)
- WDR62 (WD repeat domain 62)
- HAUS8 (HAUS augmin like complex subunit 8)
- CD7 (CD7 molecule)
- NUP133 (nucleoporin 133)
- RTN2 (reticulon 2)
- CDK4 (cyclin dependent kinase 4)
- GREB1 (growth regulating estrogen receptor binding 1)
- PACS1 (phosphofurin acidic cluster sorting protein 1)
- DPF1 (double PHD fingers 1)
- ACTA2 (actin alpha 2, smooth muscle)
- IYD (iodotyrosine deiodinase)
- FMO5 (flavin containing dimethylaniline monoxygenase 5)
- THOC1 (THO complex subunit 1)
- CCDC50 (coiled-coil domain containing 50)
- PAK1IP1 (PAK1 interacting protein 1)
- BAX (BCL2 associated X, apoptosis regulator)
- CGA (glycoprotein hormones, alpha polypeptide)
- NUP107 (nucleoporin 107)
- RDM1 (RAD52 motif containing 1)
- SLC2A4 (solute carrier family 2 member 4)
- OTULINL (OTU deubiquitinase with linear linkage specificity like)
- ESR1 (estrogen receptor 1)
- WDR36 (WD repeat domain 36)
- HMGCS1 (3-hydroxy-3-methylglutaryl-CoA synthase 1)
- VAMP5 (vesicle associated membrane protein 5)
- SLC29A1 (solute carrier family 29 member 1 (Augustine blood group))
- AKT1 (AKT serine/threonine kinase 1)
- CTNNB1 (catenin beta 1)
- BMP7 (bone morphogenetic protein 7)
- SH3YL1 (SH3 and SYLF domain containing 1)
- CYP1A2 (cytochrome P450 family 1 subfamily A member 2)
- PEX13 (peroxisomal biogenesis factor 13)
- PHTF2 (putative homeodomain transcription factor 2)
- LRR1 (leucine rich repeat protein 1)
- DGAT2 (diacylglycerol O-acyltransferase 2)
- RELB (RELB proto-oncogene, NF-kB subunit)
- GAL (galanin and GMAP prepropeptide)
- SLC39A11 (solute carrier family 39 member 11)
- FOS (Fos proto-oncogene, AP-1 transcription factor subunit)
- TIPARP (TCDD inducible poly(ADP-ribose) polymerase)
- NR1I2 (nuclear receptor subfamily 1 group I member 2)
- CYP3A4 (cytochrome P450 family 3 subfamily A member 4)
- PPFIBP2 (PPFIB scaffold protein 2)
- STC2 (stanniocalcin 2)
- GFAP (glial fibrillary acidic protein)
- CAPN12 (calpain 12)
- FBXL9P (F-box and leucine rich repeat protein 9, pseudogene)
- GJB2 (gap junction protein beta 2)
- NR3C1 (nuclear receptor subfamily 3 group C member 1)
- TMPO (thymopoietin)
- MYL7 (myosin light chain 7)
- KCND3 (potassium voltage-gated channel subfamily D member 3)
- CHTF18 (chromosome transmission fidelity factor 18)
- ABL1 (ABL proto-oncogene 1, non-receptor tyrosine kinase)
- SLC44A4 (solute carrier family 44 member 4)
- MKLN1 (muskelin 1)
- COL1A1 (collagen type I alpha 1 chain)
- DEGS1 (delta 4-desaturase, sphingolipid 1)
- GNRH1 (gonadotropin releasing hormone 1)
- GSX1 (GS homeobox 1)
- PDK3 (pyruvate dehydrogenase kinase 3)
- IQGAP3 (IQ motif containing GTPase activating protein 3)
- DOCK8 (dedicator of cytokinesis 8)
- NUP155 (nucleoporin 155)
- CRP (C-reactive protein)
- MGLL (monoglyceride lipase)
- KIF5B (kinesin family member 5B)
- FGD4 (FYVE, RhoGEF and PH domain containing 4)
- GHR (growth hormone receptor)
- QPCTL (glutaminyl-peptide cyclotransferase like)
- CYP11A1 (cytochrome P450 family 11 subfamily A member 1)
- COLEC12 (collectin subfamily member 12)
- OSBPL1A (oxysterol binding protein like 1A)
- PPIC (peptidylprolyl isomerase C)
- LBR (lamin B receptor)
- RFC2 (replication factor C subunit 2)
- NFKBIA (NFKB inhibitor alpha)
- TGFB1 (transforming growth factor beta 1)
- G6PD (glucose-6-phosphate dehydrogenase)
- HNF4A (hepatocyte nuclear factor 4 alpha)
- NOP58 (NOP58 ribonucleoprotein)
- EAF2 (ELL associated factor 2)
- MIR1915 (microRNA 1915)
- VIM (vimentin)
- RUNX1T1 (RUNX1 partner transcriptional co-repressor 1)
- GPR137B (G protein-coupled receptor 137B)
- CPD (carboxypeptidase D)
- MYL1 (myosin light chain 1)
- PRIMA1 (proline rich membrane anchor 1)
- ARMC7 (armadillo repeat containing 7)
- DMBX1 (diencephalon/mesencephalon homeobox 1)
- PLAC1 (placenta associated 1)
- PGM3 (phosphoglucomutase 3)
- ATP6V1B2 (ATPase H+ transporting V1 subunit B2)
- SLC22A1 (solute carrier family 22 member 1)
- ZYX (zyxin)
- CAT (catalase)
- PPP3CB (protein phosphatase 3 catalytic subunit beta)
- PRKD1 (protein kinase D1)
- EXOSC2 (exosome component 2)
- HSD3B1 (hydroxy-delta-5-steroid dehydrogenase, 3 beta- and steroid delta-isomerase 1)
- HMGB1 (high mobility group box 1)
- GPR37L1 (G protein-coupled receptor 37 like 1)
- PAX1 (paired box 1)
- PADI3 (peptidyl arginine deiminase 3)
- TK1 (thymidine kinase 1)
- NOS2 (nitric oxide synthase 2)
- NID2 (nidogen 2)
- LPL (lipoprotein lipase)
- NCAPD2 (non-SMC condensin I complex subunit D2)
- CCND1 (cyclin D1)
